Relations of Homo sapiens FBRS in MSigDB transcription factor motif sets, through Pathway Commons

FBRS has its expression controlled by AR; EGR1; EGR2; EGR3; ELF2; ESRRA; ETS2; GATA6; GTF3A; JUN; KAT2B; MAZ; MYOD1; NF1; NR1H4; PAX4; RREB1; SF1; SMAD4; SP1; SP3; SPZ1; SREBF1; STAT1; TAL1.
FBRS has its expression controlled by TCF12; TCF3; TFAP2A; TFAP2C; TFCP2; TP53; VDR; ZEB1; ZIC2; ZIC3.